Organism: Drosophila melanogaster
Source: Gene Ontology annotations
Aspect: molecular function
Evidence codes: IBA biological aspect of ancestor; IDA direct assay; IEA electronic annotation; ISS sequence or structural similarity

Genes annotated directly (9):
- Mgtor (Megator): enables, ISS
- Orc3 (Origin recognition complex subunit 3): enables, IDA PMID:27016737
- Orc4 (Origin recognition complex subunit 4): enables, IDA PMID:27016737
- Orc5 (Origin recognition complex subunit 5): enables, IDA PMID:27016737
- Prp31 (Pre-mRNA processing factor 31): enables, ISS
- RpLP1 (Ribosomal protein LP1): enables, IBA
- sbr (small bristles): enables, IDA PMID:27016737
- thoc5 (thoc5): enables, IDA PMID:27016737
- xmas (xmas): enables, IDA PMID:27016737

Genes annotated directly: enables, IEA (4):
- CG3224 (uncharacterized protein)
- CG4364 (uncharacterized protein)
- CG5033 (uncharacterized protein)
- CG6724 (uncharacterized protein)

Further genes annotated to more specific terms (62):
- CG10628 (uncharacterized protein)
- LTV1 (LTV1 ribosome biogenesis factor)
- eIF2A (eukaryotic translation initiation factor 2A)
- CG11414 (uncharacterized protein)
- Der-2 (Derlin-2)
- Mov10 (Mov10 RISC complex RNA helicase)
- RpS21 (Ribosomal protein S21)
- orb2 (orb2)
- Srp72 (Signal recognition particle 72)
- clu (clueless)
- CG4957 (uncharacterized protein)
- Zfrp8 (Zinc finger protein RP-8)
- eEF5 (eukaryotic translation elongation factor 5)
- CG7488 (uncharacterized protein)
- Ltn1 (Listerin E3 ubiquitin protein ligase 1)
- Sbds (SBDS ribosome maturation factor)
- CG12384 (uncharacterized protein)
- eIF6 (eukaryotic translation initiation factor 6)
- CG4884 (uncharacterized protein)
- CG33158 (uncharacterized protein)
- SmB
- CG13126 (uncharacterized protein)
- CG5116 (uncharacterized protein)
- SrpRbeta (Signal recognition particle receptor beta)
- CG1371 (uncharacterized protein)
- Arglu1 (Arginine and glutamate rich 1)
- Nmd3 (Nonsense-mediated mRNA 3)
- sta (stubarista)
- eIF3k (eukaryotic translation initiation factor 3 subunit k)
- CG5989 (uncharacterized protein)
- waw (waclaw)
- loqs (loquacious)
- Rack1 (Receptor of activated protein kinase C 1)
- Caper (caper)
- Der-1 (Derlin-1)
- Letm1 (Leucine zipper and EF-hand containing transmembrane protein 1)
- CG15916 (uncharacterized protein)
- bdwf (bedwarfed)
- orb (oo18 RNA-binding protein)
- kra (krasavietz)
- Sec61alpha (Sec61 alpha subunit)
- CG4679 (uncharacterized protein)
- eIF1 (eukaryotic translation initiation factor 1)
- smid (smallminded)
- mIF3 (mitochondrial translation initiation factor 3)
- CG1354 (uncharacterized protein)
- SrpRalpha (Signal recognition particle receptor alpha)
- CG10565 (uncharacterized protein)
- eIF2alpha (eukaryotic translation initiation factor 2 subunit alpha)
- barc (barricade)
- Clbn (Caliban)
- CG9166 (uncharacterized protein)
- gNacalpha (germinal nascent polypeptide-associated complex alpha subunit)
- mRRF1 (mitochondrial ribosome recycling factor 1)
- Srp68 (Signal recognition particle 68)
- Nacalpha (Nascent polypeptide associated complex protein alpha subunit)
- pix (pixie)
- CG6769 (uncharacterized protein)
- Unr (Upstream of N-ras)
- DENR (Density regulated protein)
- eEF2 (eukaryotic translation elongation factor 2)
- ecd (ecdysoneless)

GO term: ribonucleoprotein complex binding
Binding to a complex of RNA and protein.
Identifier: GO:0043021
Synonyms: protein-RNA complex binding; ribonucleoprotein binding; RNP binding
Parent terms: is a protein-containing complex binding
Child terms with annotated genes: signal recognition particle binding (5); ribosome binding (47); snRNP binding (5); RISC complex binding (3); preribosome binding (2)
